microRNA set: N-methyltransferase activity
Species: Homo sapiens
Database: miEAA, miRPathDB GO Molecular function mature

microRNAs (6):
hsa-miR-183-3p, hsa-miR-27a-3p, hsa-miR-708-5p, hsa-miR-214-3p, hsa-miR-346, hsa-miR-6730-3p
